Organism: Homo sapiens
Source: Harmonizome dataset DisGeNET Gene-Disease Associations
Set type: disease
Association: gene-disease associations curated from genetic association studies
Measurement: genetic association by data aggregation from genome-wide association and other genetic association studies

Genes (264):
GCFC2, IL12A, BMS1, CXCL8, BMP2, IL23A, POPDC2, ELAVL2, EBI3, MOK, DEFB104A, IFNL3, NPEPPS, PTX3, SOD2, PSAT1, COL17A1, IL24, VTN, IL17A, KRT23, MRGPRX2, HGFAC, FLT1, DEFB4B,
PIK3CG, ABHD12B, ADAM8, CSF1, ACACA, TIMP3, MMP9, KCNQ1, IL1B, IL1A, LIN28A, SLC23A1, IL4R, KDR, INPP5D, SMC3, ABCC8, MPO, IL12RB2, NOD2, ESR1, LRPPRC, MMP1, FN1, PYCARD,
PF4, CSF2, VEGFA, IL1RN, ELANE, CXCR3, MUC7, NCR2, PRDX2, CDKN2B, PTGDS, ESR2, DEFB1, IFNGR2, HAP1, RIPK3, HLA-DRB1, NLRC5, IL10, DAB2IP, MICB, TGM2, QPCTL, IL6R, TLR9,
TBX21, VCAM1, MBL2, ADIPOQ, SIRT1, IFI16, FOXO1, MEFV, HLA-B, IFIH1, IL32, TNF, MMP3, SOCS1, CD14, FCGR2B, CD59, BEGAIN, MT-CO2, NLRP3, NIN, AGER, PGLYRP1, MMP2, CTLA4,
TGM1, CDSN, REN, PTGS2, BCL2L11, HLA-A, TCN1, DKK1, TNFRSF10C, RIPK2, MPPED1, IL2, AP3B2, AGT, UBE3D, EDN1, RETN, NR1I2, PLAG1, IL12B, CXCL12, BPI, APEX1, PROS1, SFTPD,
NDEL1, AZU1, FBXO38, TGM3, GC, ERCC2, CD1A, KCNK1, ADGRE1, PIK3CB, F2R, UCN3, IL5, SLC52A1, IL6, TIMP1, TLR4, S100A8, UCN2, MMP8, SLC50A1, CXCR4, HMGB1, ARHGEF28, SOST,
THRB, MMP12, POP1, LTA, TNFSF11, SLC23A2, SLC52A2, DECR1, IL2RA, HAMP, PYDC2, CD68, THNSL2, HGF, OSM, COL1A1, BDNF, GPX1, AHSG, EGFR, C4B, DEFB104B, RBM45, VDR, FAP,
NR2F2, BRINP3, CDKN2A, SEMA6A, MLKL, ACE, CP20, CD163, PIK3CD, EDIL3, IL17F, LXN, SERPINF2, SELE, CXCL14, CCL2, IL3RA, WNT5A, SIGLEC5, CTSD, F2RL1, FOXP3, IL4, STS, GTF2H5,
LEP, CD38, IL33, IFNG, TNFRSF1B, ITGA11, IL37, TLR2, CASP1, CLU, IGF1, CD19, ICAM1, HGD, ZNF675, TGFB1, GOPC, CD4, ABCC11, C4A, TIMP2, ZNF410, GAD1, PRDX1, TNFRSF11A,
AGTR1, DEFB4A, EGF, GRN, TNFRSF11B, CRP, NPY, TAGLN, IL13, RBP4, CAMP, SERPINE1, CCR5, HIF1A, MZB1, CNOT8, IL18, KLK3, CUX1, CASP8, PLG, LTF, FCGR2A, CASP3, AIM2,
PIK3CA, HLA-DRB3, APOE, PPARG, WHAMM, IL1R2, AMTN, AQP3, IL6ST, NOS3, MMP28, NFYA, NOS2, FBLIM1

Gene set: Chronic Periodontitis
Link: https://www.disgenet.org/browser/0/1/0/C0266929
